Gene set: nat2
Organism: Homo sapiens
Source: Harmonizome dataset GeneRIF Biological Term Annotations
Set type: biological term
Association: gene-biological term associations from literature-supported statements describing functions of genes
Measurement: association by literature curation
N-acetyltransferase 2 (arylamine N-acetyltransferase). This gene encodes an enzyme that functions to both activate and deactivate arylamine and hydrazine drugs and carcinogens. Polymorphisms in this gene are responsible for the N-acetylation polymorphism in which human populations segregate into rapid, intermediate, and slow acetylator phenotypes. Polymorphisms in this gene are also associated with higher incidences of cancer and drug toxicity. A second arylamine N-acetyltransferase gene (NAT1) is located near this gene (NAT2). [provided by RefSeq, Jul 2008] (NCBI Entrez Gene Database, 10)

Genes (27):
- GSTP1 (glutathione S-transferase pi 1)
- MTR (5-methyltetrahydrofolate-homocysteine methyltransferase)
- XRCC3 (X-ray repair cross complementing 3)
- TP53 (tumor protein p53)
- CYP1B1 (cytochrome P450 family 1 subfamily B member 1)
- TPMT (thiopurine S-methyltransferase)
- CYP2A6 (cytochrome P450 family 2 subfamily A member 6)
- CYP1A2 (cytochrome P450 family 1 subfamily A member 2)
- NR1H2 (nuclear receptor subfamily 1 group H member 2)
- ERCC2 (ERCC excision repair 2, TFIIH core complex helicase subunit)
- CYP2B6 (cytochrome P450 family 2 subfamily B member 6)
- NAT2 (N-acetyltransferase 2)
- MTRR (5-methyltetrahydrofolate-homocysteine methyltransferase reductase)
- MTHFR (methylenetetrahydrofolate reductase)
- SULT1A1 (sulfotransferase family 1A member 1)
- XRCC1 (X-ray repair cross complementing 1)
- HRAS (HRas proto-oncogene, GTPase)
- NAT1 (N-acetyltransferase 1)
- GSTT1 (glutathione S-transferase theta 1)
- CYP2E1 (cytochrome P450 family 2 subfamily E member 1)
- GSTM1 (glutathione S-transferase mu 1)
- MGMT (O-6-methylguanine-DNA methyltransferase)
- CYP1A1 (cytochrome P450 family 1 subfamily A member 1)
- EPHX1 (epoxide hydrolase 1)
- CYP2D6 (cytochrome P450 family 2 subfamily D member 6 (gene/pseudogene))
- NFE2L2 (NFE2 like bZIP transcription factor 2)
- EGF (epidermal growth factor)
